CD8-positive, alpha-beta T cell proliferation
Mus musculus, Gene Ontology annotations

The expansion of a CD8-positive, alpha-beta T cell population by cell division.

Identifier: GO:0035740
Parent terms: is a CD8-positive, alpha-beta T cell activation; is a alpha-beta T cell proliferation
Aspect: biological process
Evidence codes: IMP mutant phenotype

Genes annotated directly (1):
- Lilrb4a (leukocyte immunoglobulin-like receptor, subfamily B, member 4A): acts upstream of or within, IMP PMID:18792399
